Gene list: 20460173-ImmPortCD40LvsControl
Species: Homo sapiens
Database: Harmonizome dataset GeneSigDB Published Gene Signatures
Study: PMID:20460173
Link: http://genesigdb.org/genesigdb/signaturedetail.jsp?signatureId=20460173-ImmPortCD40LvsControl
Set type: PubMedID
Association: gene-PubMedID associations by PubMedID of publication reporting gene signature
Measurement: association by data aggregation

Genes (538):
NFKBIB, FYN, MCM6, FTL, BAHD1, TAP2, UBE2L6, HYOU1, MYH9, STK24, HNRNPL, FUT8, ARHGEF6, PON3, PTPN18, NRG1, TNFRSF17, CILK1, ATP5F1C, PTPN6, ETF1, PPP2R5C, ITGB7, CD180, ATP5MC3,
SAMM50, TYMS, PSMB9, KIF25, CD163, ITPR3, TNP1, SMARCA2, JUNB, RPL23, SEPTIN11, HAS2, MAPKAPK2, PTPN22, NCF2, ARK2N, NCALD, CAMP, BORCS8-MEF2B, CCNG2, SPRR2D, NME1-NME2, MNT, IL10RB, SLITRK5,
CUX1, CDC45, PNRC1, AKR7A2, MEP1A, SASH3, MAPK14, CNR1, PTH2R, PTAFR, BTK, PHYHIP, ATP6V0E2, OAS1, GPR183, ODC1, ATP6V0A1, TNFSF9, MED20, SSBP2, RLN2, LTA4H, MINAR1, CCR7, PRCP,
POLD3, RTN2, PPIP5K1, NRCAM, KIAA0040, CHAF1B, EXT1, ZNF3, IQGAP2, SERPINI1, CDK13, CAD, CD59, DPYSL2, PKM, PLCG2, NDUFB5, RHOBTB2, CCL22, GIT2, DNASE1L1, ATP6V1F, LTBP1, RABAC1, INPP4A,
STAU2, ARHGEF18, FGA, MAGEA11, CTDSP2, BANF1, IFNAR2, PRKCB, RGS19, TNFRSF14, CNTN5, BLK, RNFT2, BMP7, COX5A, STAT5A, CD28, XPC, TRAF4, VOPP1, IDH1, RALB, LCP1, STOM, KIF13B,
CFLAR, LBR, HERPUD1, PITRM1, ZNHIT3, ZMYND8, LSM4, ACAA1, RAB29, JUN, LRIG1, RGS14, HBEGF, SEC22B, NCAPD2, SNRK, PEX1, ARL4C, C1QBP, MTCP1, GCHFR, CXCR2, PFDN1, PRIM2, IZUMO4,
GPSM2, ZFYVE26, GUK1, APBB2, MAP2K6, PAPSS1, CRYBG1, ATP1A3, CASP8, GNB1, RPS11, LPCAT4, SQSTM1, CRIP2, PLEK, ADAM3A, ID3, WDTC1, SUMO1, TUBB3, NDUFB7, PIM1, RCAN2, AGA, IQSEC1,
MEIS2, TNFSF8, HDAC9, PPP1R15A, PIGF, TFEC, PHF1, FCHO1, KIAA0930, PPIF, LCAT, CDC20, TMT1A, ID1, ADCY7, TUBA4A, NOX1, SCARB1, CD27, AGPAT2, RPA3, CACNB4, CDKN3, SEPTIN10, GOT2,
HADH, PAX2, DNMT1, WDR1, NFKBIA, RHOG, GADD45B, RABGAP1L, MCM5, MARCKS, CD38, ARHGAP25, KIT, FHIT, ADD3, ATXN10, PAQR4, QDPR, MAPK12, ATP10D, SYNE1, AUTS2, DEXI, HMG20B, FAM120A,
KCND1, LY86, SAP18, CRKL, CD70, INPP5B, TRIM22, NFATC3, PMS2, NTHL1, PRKACB, MCM4, GCNT1, PRKD2, NMI, GPR18, RHOBTB1, NEFM, SMAD1, KLC1, GABARAPL1, ANXA6, CFHR4, MGST2, NCF4,
ARB2A, ARFIP2, LANCL1, POLR2F, CBLB, MAP3K5, SLC2A5, LRIG2, PRKCA, SP140, GPD2, STMN1, TNFSF4, RUNX1T1, TSC22D1, MYCBP, DDIT3, NCDN, DIAPH1, AQP3, MYD88, KRAS, ALOX5, EHD1, PAN2,
SERTAD2, TBCB, SEC14L1, SLC25A20, TUSC3, CXADR, TCEAL1, ACTC1, GSTP1, GNB5, MTMR9, SNN, TAP1, ZKSCAN5, DST, PRKAR2B, BTN3A3, NUFIP1, SH3BP5, CBFA2T3, PTPRE, CLSTN1, BCL2, DNASE1L3, CYTH1,
FAT1, TRIM23, ERLIN2, PLK3, ADA, CDK5, DCK, SYNGR2, CLCN6, SIK1, SBF1, PRPH, CPNE3, CD58, USP15, SH2B1, CHST15, EDEM1, IER3, MIOS, EVI2B, CCDC69, FLII, ASF1A, TAF12,
CBX3, E2F5, KLF12, MAP3K8, CCDC6, SLAMF1, SCGB2A1, APOBEC3G, DUSP2, ZFP36, KCNN3, MLLT3, SLC25A4, LASP1, RPL39L, XAF1, FASN, RIT2, CAT, PRIM1, LILRA4, TKT, LTA, RGS13, LCK,
CD74, BATF, POP5, CYP2E1, DYNC1H1, CCDC85B, UBE2J1, CALM1, SRF, DUSP10, PRKCQ, PSMD9, SRSF8, BIK, LTBP2, PTPRC, CLCN4, POU2AF1, CARM1, MX2, LMO3, TCFL5, BAZ2A, ZBTB33, TCP1,
MAP3K14, TNFAIP3, E2F2, MPZL1, SHMT1, PEA15, RBL1, PCLAF, SPEG, EHMT2, TRAF5, SLC12A2, UNC119, GADD45A, ELK4, PTK2B, RGS1, NAAA, HNRNPH1, ASAH1, POLD4, PACSIN2, DDR1, DAAM1, FCMR,
ADGRE5, FOXG1, CDKN1A, TBC1D2B, PTPN7, HES1, MIR9-1HG, PTPN4, SMARCD1, ECH1, ABAT, MAP1B, FGFBP1, ZFHX3, LRRC42, ASPH, GPER1, IGF2R, RBFOX2, RGS3, SEL1L3, XPNPEP1, EWSR1, MAPK8IP3, CDKN2C,
MAGED2, EIF3K, MED13L, TARBP1, MTUS1, HSPB1, NIPSNAP1, SMARCD2, POLD1, SLC6A3, NOP16, BMP1, GATD3, SCAMP3, NFKBIE, AFF1, SORBS2, OSTF1, IFI44, PLD3, LITAF, CZIB, TRAF1, RASGRP3, BCL7A,
GM2A, ALDH6A1, CIC, NR1D1, VNN2, PMP22, ACAA2, PTBP3, CARS1, HLA-F, PTPRCAP, ACYP2, ALDH3A2, UROS, NEU1, SIT1, NR2E3, RASSF9, MGMT, RDH16, OSR2, NFATC1, TSC22D2, MYO1C, ANKMY2,
ADM, PLP2, HLA-G, CHRD, SERPINB7, LHFPL2, ICAM1, ATP5PD, RNF19B, SNTB2, APLP2, CLEC2B, FGR, PML, LRRC32, PTTG1, PTGDR2, CD52, SPINT1, GPNMB, PTPN3, SMAD5, IRS1, BCL2A1, ZFP36L1,
ZMIZ1, TNF, NSD2, RPA1, AIM2, KIFBP, STARD5, KDM2A, BCL6, KRT9, MEA1, RBL2, HOXB7, WARS1, CYBA, CD83, ZNF318, ATXN2L, LDAF1, SCRN1, HLA-DQB1, ACKR2, CASP9, CORO1A, STK39,
SIAH2, BICD2, RERE, BCL2L11, POGZ, CDH17, ITGAL, BTN3A2, PRDM2, TRIP10, SMARCA4, FDFT1, MSH6
